Gene set: Carpenter syndrome
Species: Homo sapiens
Database: Enrichr library Rare Diseases AutoRIF Gene Lists
Set type: genes associated with a disease
Resource: https://amp.pharm.mssm.edu/geneshot/

Genes (34):
- PIP (prolactin induced protein)
- POR (cytochrome p450 oxidoreductase)
- CRTAP (cartilage associated protein)
- SHH (sonic hedgehog signaling molecule)
- CCS (copper chaperone for superoxide dismutase)
- HIP1 (huntingtin interacting protein 1)
- GLI3 (GLI family zinc finger 3)
- VPS13B (vacuolar protein sorting 13 homolog B)
- AIRE (autoimmune regulator)
- DACH1 (dachshund family transcription factor 1)
- MEGF8 (multiple EGF like domains 8)
- ATRX (ATRX chromatin remodeler)
- P4HB (prolyl 4-hydroxylase subunit beta)
- SEC23A (SEC23 homolog A, COPII component)
- DACH2 (dachshund family transcription factor 2)
- RAB23 (RAB23, member RAS oncogene family)
- POMT2 (protein O-mannosyltransferase 2)
- SEC24D (SEC24 homolog D, COPII component)
- ALMS1 (ALMS1 centrosome and basal body associated protein)
- ZC4H2 (zinc finger C4H2-type containing)
- PAX6 (paired box 6)
- KIF27 (kinesin family member 27)
- PAX3 (paired box 3)
- BOC (BOC cell adhesion associated, oncogene regulated)
- KIF7 (kinesin family member 7)
- BMP4 (bone morphogenetic protein 4)
- HAL (histidine ammonia-lyase)
- GAS1 (growth arrest specific 1)
- NODAL (nodal growth differentiation factor)
- ESX1 (ESX homeobox 1)
- KY (kyphoscoliosis peptidase)
- ATR (ATR checkpoint kinase)
- CHAT (choline O-acetyltransferase)
- ABR (ABR activator of RhoGEF and GTPase)
